Gene group: Tws-protein phosophatase 2a complex (TWS-PP2A)
Species: Drosophila melanogaster
Database: FlyBase gene groups
Identifier: FBgg0000901
Parent terms: subgroup of Protein phosophatase 2a complexes (PP2A)

Members (3):
- mts (microtubule star)
- Pp2A-29B (Protein phosphatase 2A at 29B)
- tws (twins)
